Disease: autosomal recessive nonsyndromic deafness 112
Species: Homo sapiens
Database: Alliance of Genome Resources disease annotations
Description: An autosomal recessive nonsyndromic deafness characterized by postlingual progressive sensorineural hearing impairment that has material basis in homozygous or compound heterozygous mutation in the BDP1 gene on chromosome 5q13.2.
Identifier: DOID:0111637
Synonyms: autosomal recessive deafness 112; BDP1-RELATED CONDITION; DFNB112; HEARING LOSS, AUTOSOMAL RECESSIVE 112
Parent terms: is a autosomal recessive nonsyndromic deafness
Evidence codes: IAGP association of genotype and phenotype

Associated genes (1):
- BDP1 (BDP1 general transcription factor IIIB subunit): implicated, IAGP
